# muscle organ development

Organism: Macaca mulatta
Source: Gene Ontology annotations
Aspect: biological process
Evidence codes: IBA biological aspect of ancestor; IEA electronic annotation

The process whose specific outcome is the progression of the muscle over time, from its formation to the mature structure. The muscle is an organ consisting of a tissue made up of various elongated cells that are specialized to contract and thus to produce movement and mechanical work.

Genes annotated directly (2):
- KY (kyphoscoliosis peptidase): involved in, IBA
- MKX (mohawk homeobox): involved in, IBA

Genes annotated directly: involved in, IEA (11):
SPEG MYOG FXR1 MYOD1 LRRC66 FHL1 ZBTB42 MYLK MYF6 MYF5 CHD2

Further genes annotated to more specific terms (83):
- ACTA1 (actin alpha 1, skeletal muscle)
- ACTN1 (actinin alpha 1)
- ANKRD1 (ankyrin repeat domain 1)
- ASNSD1 (asparagine synthetase domain containing 1)
- BMP10 (bone morphogenetic protein 10)
- BMPR1A (bone morphogenetic protein receptor type 1A)
- CCNT2 (cyclin T2)
- CFLAR (CASP8 and FADD like apoptosis regulator)
- CHRNA1 (cholinergic receptor nicotinic alpha 1 subunit)
- CHRND (cholinergic receptor nicotinic delta subunit)
- CNTNAP1 (contactin associated protein 1)
- COL6A1 (collagen type VI alpha 1 chain)
- DES (desmin)
- DISP1 (dispatched RND transporter family member 1)
- DLL1 (delta like canonical Notch ligand 1)
- DLL4 (delta like canonical Notch ligand 4)
- DMD (dystrophin)
- DSP (desmoplakin)
- EDNRA (endothelin receptor type A)
- EFEMP2 (EGF containing fibulin extracellular matrix protein 2)
- ENG (endoglin)
- FNDC1 (fibronectin type III domain containing 1)
- FOXH1 (forkhead box H1)
- FOXL2 (forkhead box L2)
- FOXP2 (forkhead box P2)
- HAND1 (heart and neural crest derivatives expressed 1)
- HEY2 (hes related family bHLH transcription factor with YRPW motif 2)
- ISL1 (ISL LIM homeobox 1)
- KLHL40 (kelch like family member 40)
- KLHL41 (kelch like family member 41)
- LEMD2 (LEM domain nuclear envelope protein 2)
- LMOD3 (leiomodin 3)
- LOC695267 (supervillin)
- LRP2 (LDL receptor related protein 2)
- MED1 (mediator complex subunit 1)
- MEGF10 (multiple EGF like domains 10)
- MSC (musculin)
- MSTN (myostatin)
- MYBPC3 (myosin binding protein C3)
- MYH14 (myosin heavy chain 14)
- MYH6 (myosin heavy chain 6)
- MYL11 (myosin light chain 11)
- MYL2 (myosin light chain 2)
- MYL3 (myosin light chain 3)
- MYLK2 (myosin light chain kinase 2)
- MYORG (myogenesis regulating glycosidase)
- MYOZ1 (myozenin 1)
- MYOZ2 (myozenin 2)
- MYOZ3 (myozenin 3)
- NKX2-5 (NK2 homeobox 5)
- NOG (noggin)
- NOTCH1 (notch receptor 1)
- NPHS1 (NPHS1 adhesion molecule, nephrin)
- NRG1 (neuregulin 1)
- PAX7 (paired box 7)
- PKP2 (plakophilin 2)
- PLEC (plectin)
- POPDC1 (popeye domain cAMP effector 1)
- POU4F1 (POU class 4 homeobox 1)
- PPP3CB (protein phosphatase 3 catalytic subunit beta)
- PROX1 (prospero homeobox 1)
- RBPJ (recombination signal binding protein for immunoglobulin kappa J region)
- RTL1 (retrotransposon Gag like 1)
- RYR1 (ryanodine receptor 1)
- S1PR1 (sphingosine-1-phosphate receptor 1)
- SCN11A (sodium voltage-gated channel alpha subunit 11)
- SHOX2 (SHOX homeobox 2)
- SIX1 (SIX homeobox 1)
- SIX4 (SIX homeobox 4)
- SMAD7 (SMAD family member 7)
- STRA6 (signaling receptor and transporter of retinol STRA6)
- TBX20 (T-box transcription factor 20)
- TCF21 (transcription factor 21)
- TGFB1 (transforming growth factor beta 1)
- TGFB2 (transforming growth factor beta 2)
- TGFBR1 (transforming growth factor beta receptor 1)
- TNNC1 (troponin C1, slow skeletal and cardiac type)
- TNNT2 (troponin T2, cardiac type)
- TTN (titin)
- VPS54 (VPS54 subunit of GARP complex)
- VRK3 (VRK serine/threonine kinase 3)
- ZFPM1 (zinc finger protein, FOG family member 1)
- ZFPM2 (zinc finger protein, FOG family member 2)

Identifier: GO:0007517
Parent terms: is a animal organ development; is a muscle structure development
Child terms with annotated genes: branchiomeric skeletal muscle development (2); muscle organ morphogenesis (40); skeletal muscle organ development (50)
